# regulation of cell adhesion

Organism: Homo sapiens
Source: Harmonizome dataset GO Biological Process Annotations 2023
Set type: biological process
Association: gene-biological process associations from curated gene annotations
Measurement: association by literature curation

Any process that modulates the frequency, rate or extent of attachment of a cell to another cell or to the extracellular matrix. (Gene Ontology, GO_0030155)

Genes (145):
- TNF (tumor necrosis factor)
- PLXND1 (plexin D1)
- HYAL1 (hyaluronidase 1)
- IL12A (interleukin 12A)
- TMEM102 (transmembrane protein 102)
- SAA1 (serum amyloid A1)
- EFNA5 (ephrin A5)
- MDK (midkine)
- TNFSF18 (TNF superfamily member 18)
- PPP1R12A (protein phosphatase 1 regulatory subunit 12A)
- C1QBP (complement C1q binding protein)
- ZFHX3 (zinc finger homeobox 3)
- PRSS2 (serine protease 2)
- TNPO1 (transportin 1)
- DSCAM (DS cell adhesion molecule)
- RIPOR2 (RHO family interacting cell polarization regulator 2)
- PLXNA1 (plexin A1)
- NRG1 (neuregulin 1)
- LAMB1 (laminin subunit beta 1)
- SIPA1 (signal-induced proliferation-associated 1)
- EPHA2 (EPH receptor A2)
- DEFB118 (defensin beta 118)
- IL12B (interleukin 12B)
- PLXNA4 (plexin A4)
- TNN (tenascin N)
- MIA3 (MIA SH3 domain ER export factor 3)
- PTK2 (protein tyrosine kinase 2)
- IBSP (integrin binding sialoprotein)
- STX3 (syntaxin 3)
- PTPN11 (protein tyrosine phosphatase non-receptor type 11)
- PLXNA2 (plexin A2)
- NUAK1 (NUAK family kinase 1)
- GPR4 (G protein-coupled receptor 4)
- EPHA4 (EPH receptor A4)
- ZDHHC2 (zDHHC palmitoyltransferase 2)
- CXCR4 (C-X-C motif chemokine receptor 4)
- SEMA5A (semaphorin 5A)
- FES (FES proto-oncogene, tyrosine kinase)
- TNR (tenascin R)
- CYTIP (cytohesin 1 interacting protein)
- ADAM10 (ADAM metallopeptidase domain 10)
- ERBB3 (erb-b2 receptor tyrosine kinase 3)
- CBLL1 (Cbl proto-oncogene like 1)
- PKP2 (plakophilin 2)
- PPP2CA (protein phosphatase 2 catalytic subunit alpha)
- STX4 (syntaxin 4)
- LAMB2 (laminin subunit beta 2)
- LAMC1 (laminin subunit gamma 1)
- TPM1 (tropomyosin 1)
- EFNA1 (ephrin A1)
- RND1 (Rho family GTPase 1)
- CYTH1 (cytohesin 1)
- CCL5 (C-C motif chemokine ligand 5)
- PRKX (protein kinase cAMP-dependent X-linked catalytic subunit)
- EPHA7 (EPH receptor A7)
- ABL1 (ABL proto-oncogene 1, non-receptor tyrosine kinase)
- SPN (sialophorin)
- PLXNB1 (plexin B1)
- CD164 (CD164 molecule)
- CBLL2 (Cbl proto-oncogene like 2)
- IL18 (interleukin 18)
- CCR7 (C-C motif chemokine receptor 7)
- PLXNB3 (plexin B3)
- ADAMDEC1 (ADAM like decysin 1)
- PRKCA (protein kinase C alpha)
- FRMD5 (FERM domain containing 5)
- SEMA4D (semaphorin 4D)
- PLXNC1 (plexin C1)
- ITGB1BP1 (integrin subunit beta 1 binding protein 1)
- ADAM22 (ADAM metallopeptidase domain 22)
- FBLN1 (fibulin 1)
- PLXNB2 (plexin B2)
- TESC (tescalcin)
- PPP1CB (protein phosphatase 1 catalytic subunit beta)
- PPP2R1A (protein phosphatase 2 scaffold subunit Aalpha)
- LAMA1 (laminin subunit alpha 1)
- TNFRSF18 (TNF receptor superfamily member 18)
- CELSR2 (cadherin EGF LAG seven-pass G-type receptor 2)
- TNC (tenascin C)
- EPHA8 (EPH receptor A8)
- C2CD4B (C2 calcium dependent domain containing 4B)
- TGFBI (transforming growth factor beta induced)
- ROCK2 (Rho associated coiled-coil containing protein kinase 2)
- FLCN (folliculin)
- CDH13 (cadherin 13)
- ABL2 (ABL proto-oncogene 2, non-receptor tyrosine kinase)
- PKHD1 (PKHD1 ciliary IPT domain containing fibrocystin/polyductin)
- ERBB2 (erb-b2 receptor tyrosine kinase 2)
- RAC2 (Rac family small GTPase 2)
- PODXL (podocalyxin like)
- ADAM8 (ADAM metallopeptidase domain 8)
- LYN (LYN proto-oncogene, Src family tyrosine kinase)
- PTK2B (protein tyrosine kinase 2 beta)
- ANGPT1 (angiopoietin 1)
- MYADM (myeloid associated differentiation marker)
- RET (ret proto-oncogene)
- PPP3CA (protein phosphatase 3 catalytic subunit alpha)
- DACT2 (dishevelled binding antagonist of beta catenin 2)
- FUT7 (fucosyltransferase 7)
- ADGRG1 (adhesion G protein-coupled receptor G1)
- EPHB2 (EPH receptor B2)
- CXCL8 (C-X-C motif chemokine ligand 8)
- ACVRL1 (activin A receptor like type 1)
- KIF14 (kinesin family member 14)
- KNG1 (kininogen 1)
- ARHGDIG (Rho GDP dissociation inhibitor gamma)
- AZU1 (azurocidin 1)
- PLAU (plasminogen activator, urokinase)
- NID1 (nidogen 1)
- EPB41L4B (erythrocyte membrane protein band 4.1 like 4B)
- P4HB (prolyl 4-hydroxylase subunit beta)
- RASA1 (RAS p21 protein activator 1)
- PLAUR (plasminogen activator, urokinase receptor)
- CXCR3 (C-X-C motif chemokine receptor 3)
- ATM (ATM serine/threonine kinase)
- C2CD4A (C2 calcium dependent domain containing 4A)
- ITGAV (integrin subunit alpha V)
- TNXB (tenascin XB)
- RSU1 (Ras suppressor protein 1)
- TGM2 (transglutaminase 2)
- PLXNA3 (plexin A3)
- YTHDF2 (YTH N6-methyladenosine RNA binding protein F2)
- VTN (vitronectin)
- DUSP26 (dual specificity phosphatase 26)
- FUT1 (fucosyltransferase 1 (H blood group))
- PDE3B (phosphodiesterase 3B)
- LAMA2 (laminin subunit alpha 2)
- EPHB3 (EPH receptor B3)
- PKP4 (plakophilin 4)
- PRKD2 (protein kinase D2)
- DLL1 (delta like canonical Notch ligand 1)
- ATXN3 (ataxin 3)
- VEGFA (vascular endothelial growth factor A)
- CXCL12 (C-X-C motif chemokine ligand 12)
- MINK1 (misshapen like kinase 1)
- CHRD (chordin)
- LPXN (leupaxin)
- PTPRJ (protein tyrosine phosphatase receptor type J)
- TFE3 (transcription factor binding to IGHM enhancer 3)
- ROCK1 (Rho associated coiled-coil containing protein kinase 1)
- SRC (SRC proto-oncogene, non-receptor tyrosine kinase)
- RHOD (ras homolog family member D)
- DUSP1 (dual specificity phosphatase 1)
- PIK3CG (phosphatidylinositol-4,5-bisphosphate 3-kinase catalytic subunit gamma)
- FUT2 (fucosyltransferase 2 (H blood group))

Link: http://amigo.geneontology.org/amigo/term/GO_0030155
